Organism: Mus musculus
Source: TFLink, small- and large-scale evidence (part 1 of 3)

Targets (10207):
Gm28042, Cby1, Kcnd1, Thap1, Cep70, Flii, Parg, Gfod2, Psmd4, Tdrkh, Tial1, Ubr3, Zdhhc5, Fktn, Nudt22, Mpp1, Sdk2, Smarcd3, Dhrs7b, Gspt2, Ywhae, Gsn, Zfp174, Slc25a32, Grik4,
Pdzk1ip1, Spata17, Isca2, Sergef, Nfkbib, Garin1a, Stambp, Ppp1r13b, Pms2, Asns, Fkbpl, Mtmr2, Dmwd, Pcyt2, Grpel2, Taf5l, Trappc5, Nfkbiz, Tulp4, Taf1, Ythdf2, Nrg2, Tpm1, Eml4, St8sia4,
Rab1a, Camsap2, Madd, Yeats4, Dram2, C1galt1c1, Mns1, Msmo1, Rapgef2, Eif2b1, Pigm, H6pd, Med14, Glrx3, Dcaf6, Vwa3b, Zmat2, Tjap1, H2ac11, Phldb2, Zc3h14, Rps12, Tardbp, Mn1, Ttc4,
Mthfd2, Cntnap5a, Matn1, Prex2, Hnrnpul2, Ccnb1, Arf2, Mzf1, Man2a2, Rere, Champ1, Adam5, Nek8, Desi1, Parl, Hspbap1, Alg1, Rangrf, Map6d1, Dhx29, Clasrp, Il27ra, Faf2, Rbis, Tep1,
Tmco4, Hnrnph1, Aldh1l1, Cyren, Asph, Atp13a2, Dpysl2, Rbm26, Glt8d1, Mfsd11, Dclre1b, Pkd1, Bltp3a, H2bc27, Spata13, Ttc21b, Pdzd2, Lrif1, Ddhd2, Rhpn1, Fscn2, Dqx1, Atl3, Pcmt1, Ryk,
Clint1, 1700069L16Rik, Plk3, Rab3ip, Dph2, Csrp2, Zfp872, Tap2, Timm17a, Mtx1, Naa16, Espn, Psmd12, Stim1, Gas2, Gm14443, Ttc28, Elac2, Spag9, Zfp790, Rmdn3, Pate2, Corin, Mrnip, Ywhaz,
Fhod1, Zbtb37, Bivm, Per3, Memo1, Ubxn10, Zbtb10, Mboat2, Tarbp1, Ascc3, Mrpl40, Atp1b3, Prodh2, Trap1, Cand1, Limk1, Hs3st1, Rpl38, Ric1, Smad5, Ugdh, Trpt1, Pfas, Prickle4, Lrp11,
Rabgef1, Ppl, Ppp1r14b, Sgcb, Eri2, Eepd1, Cdkn2d, Ext2, Slc10a6, Tamalin, Lgals8, St6galnac2, Paip2b, Dvl3, Snrpa1, Bet1l, Myorg, Disp3, Heatr3, Arid3b, B4galt4, Atp5mc1, Rps18, Blmh, Dlst,
Etv3, R3hdm1, Slc30a5, Slc38a10, Ncapg, Dusp7, Zfp667, Lrwd1, Usp13, Fbp2, Elp5, Mrpl54, Zkscan17, Rassf6, Pnkd, Wdtc1, Dedd2, Lrig3, Utp6, Abhd13, Rnf10, Gid4, Gm10447, Exosc7, Cpeb3,
Gpkow, Mtnr1a, Msx3, Mia3, Homer3, Peg3, Phf20, Gfm2, Dnajc5, Srms, Rabgap1l, Gemin4, Commd2, Shkbp1, Cdk8, Dnaja2, Myo1e, Rcor1, Dcaf15, Sccpdh, Kcnj2, Med9, Gramd2a, Prr15l, Pold2,
Zbtb33, Bid, Chchd3, Rpl3, H2bc14, Imp3, Krtcap2, Tmem67, Naga, Tbk1, Pdf, Socs1, Klhl18, Ypel2, Zfp688, Nphp1, Ankle1, Cttnbp2nl, Pex11b, Dnaaf1, Fgd4, Chd9, Nr1d2, Cd47, Cdh10,
Hycc1, Bcar3, Dmac2, Pcdhb4, Tmem97, Marcksl1, Ddost, Serac1, Cradd, Dele1, Rab11fip1, Dbnl, Poldip3, Retreg3, Poc5, Trim24, Clock, Ttc32, Tmem220, Vps28, Timp3, Stk17b, Icosl, Gga1, Eps15,
Pde4d, Clu, Mapk14, Slc16a1, Mapk1, Tti2, Zc3hav1l, Rps8, Tbc1d32, Hoxd10, Atp5f1d, Dazap1, Zfand2b, Wipf2, Vapb, Tex48, Gfap, Cnppd1, Zfand2a, Dbil5, Uba3, Snrnp200, Rab15, Mycbp2, Pcdhga4,
Prickle1, Ccdc127, Eef1g, B4galt3, Map3k1, Ammecr1l, Mettl26, Abl2, Rpl34, Dusp4, Washc4, Creb3l2, Adgrb1, Wdr95, Slco5a1, Arid4b, Polr2l, Hspb1, Mob1a, Slc19a3, Rad54b, Mettl2, Asxl1, Map3k7, Tceal5,
Sra1, Ints7, Gpx1, Slitrk5, Marchf3, Setd2, Lmtk2, Bin1, Srprb, Nuak2, Kdm5c, Mvk, Tmbim6, Elf1, Ascl4, Lifr, Erfe, Abhd5, Alg6, Gmcl1, C2cd4c, Rras2, Zfp236, Thumpd3, Cdkn3,
Mettl6, Ugt1a1, Cdyl, Ost4, Cryzl1, Rpl27, Nr2e1, Cfap65, Ttc39d, Brd3, Txn2, Nxf1, Nkiras1, Psmg2, Mpc1, Mfsd1, Trmt1l, Park7, Slc35a4, Gcc1, Pip4p1, Dusp11, Abca2, Mpv17, Tceal8,
Rps24, Nek1, Cldn7, Siva1, Tmx3, Fam216a, Slc27a4, Nbr1, Golga7, Map1lc3b, Rpl35a, Tiparp, Cdk5rap2, Mro, Arsg, Zmat1, Rtn4ip1, Hspe1, Atg2a, Naa50, Timm23, Ass1, Endov, Sbds, Ahctf1,
Prss53, 3300002I08Rik, Ethe1, Nr4a2, Mylpf, Csk, Polr1e, Taz, Mrps31, Katnb1, Crnkl1, Zic5, Pusl1, Celsr3, Podxl2, Calhm5, Aire, Inip, Vash2, Ddx20, Abracl, Rcn1, Wdcp, Abt1, Ccl20,
Cox6c, Fosb, Parp16, Mapk3, Tbc1d8, 4930522L14Rik, Ndufb7, Llgl2, Cinp, Gtf3c4, Ca3, Nfkb1, Ano10, Rnasel, Ero1b, Ripk1, Dmxl1, Pex10, Vps37a, Slc71a2, Prn, Ncf1, Rps3, Mplkip, Zdhhc3,
Ppox, Cd2, Ttll6, Spire2, Kcnj11, Hoxa4, Ubtd2, Vars2, Exo5, Ercc1, Syne2, Prkab2, Agl, Tbx3, Ppp2r5b, Grid1, Abhd6, Dip2b, Hspb2, Arhgap11a, Fuz, Gpcpd1, Ttc5, Wrn, Sh3gl2,
Stc2, Aldoa, Zfat, Cs, Atf5, Zmpste24, Samd15, Zfp382, Ap4m1, Mogs, Appl2, Zfp850, Ubl4a, Zkscan1, Trappc2l, Pan2, Slc39a13, Hecw2, Usp35, Natd1, Frg2f1, Phyhd1, Heatr6, Borcs8, Msrb1,
Gm20403, Rgs16, Fbxo2, Pdgfra, Utp18, Dnmt3a, Mapk1ip1, Ca14, Mettl3, Milr1, Vps72, Carmil1, Ly75, Tmem129, Zeb2, Syce2, Cbl, Rpl22l1, Tubgcp3, Zkscan14, Melk, Spdye4b, Ndrg1, Sft2d1, Hectd4,
Wars2, Rab2b, Drc7, Spata20, Spcs1, Scn3a, Chfr, Pnma8b, Spink8, Alad, Tradd, Gle1, Nlrp4b, Pcdhgc3, Fdps, Plcb4, Zfp41, Kdm8, Tm7sf2, Ctc1, Hccs, C8g, Epb41l4a, Phactr2, Mapk9,
Mrps35, Aldh4a1, Styxl1, Stard5, Slc1a5, Arhgap22, Nkap, Relb, Cdk11b, Tmcc2, Pnpla2, Def6, Daxx, Ccdc73, Dgkz, Bspry, Scaf11, Iftap, Flrt3, Lmna, Stk32c, Prodh, Usp47, Skic2, Gemin6,
Zfp141, Polr3c, Tmem158, Ncor2, Wiz, Dpagt1, Slc43a1, Rab23, Ikbkg, Traj52, Lyrm4, Trav18, Exosc4, Rad17, Uimc1, Ppdpf, Gabarap, D2hgdh, Sec24d, Caprin2, Ubox5, Dop1b, Tsnaxip1, Rnf19b, Hacl2,
Or4f61, Slfn5, Pcdhb8, Tm9sf4, Arl8a, Zfp553, Pla1a, Adam17, Mtpn, Atmin, Fuca1, Mlxipl, Ntn3, Plppr2, Rps23, Elapor1, Tbc1d17, Ss18l2, Dhrs1, Eif3m, Coq4, Srcap, Trappc6b, Hnrnpa2b1, Zcchc8,
Zfp652, Hvcn1, Tsn, Ehd2, Rpf1, Pros1, Actr1b, Senp8, Mgat4b, Abtb3, Prdm10, Camsap1, Khdrbs2, Arid5b, Utp4, Ap1m1, Trim34a, Fnip1, Ip6k1, Qsox2, Osgep, Usp6nl, Matn3, Pml, Fbxl13,
Gatad2a, Slc66a3, Gm10644, Stx1a, Ganc, Krt8, Eif3d, Upf3a, Scn8a, Map3k9, Sf3b4, Cdc16, Gm20521, Snrpn, Cdca3, Lrriq4, Nrros, Selenof, Ldb1, Rsph1, Lnx2, Pam, Tmem109, Cd209c, Cspp1,
Zfp655, Gng5, Kcnk5, Edrf1, Gm6871, Pdcd2, Gosr1, Hck, Lzic, Gm973, Maff, Cep55, Fbxl8, Zfp334, Msl3, Myg1, Zfp960, Trav12-1, Rogdi, H1f1, Mpc2, Nars2, P4ha1, Nrp2, Spata21,
Ppp1r15a, Clic3, Cystm1, Itpripl2, Smc5, Cited2, Rlim, Patl1, Ctcf, Kcnn2, Ccdc93, Prkar1a, Thap4, Ubr7, Atf7, Coil, Rdm1, Sema4c, Golga4, Foxred2, Dock6, Rassf1, Manbal, Als2, Susd4,
Chp1, Ttc21a, Ptk7, Invs, Nsfl1c, Rab21, Ints13, Wdr1, Krabd3, Prag1, Polk, Ddx56, Gm20532, Ciz1, Fbxl3, Ccdc97, Gtf2ird1, Edc4, Orc3, Nopchap1, Nedd9, Zfyve19, Tor1aip1, Ubap1, Gnpnat1,
Smim26, Dtd1, Reep3, Cltb, Prcp, Mdfi, Cript, Ergic1, Dna2, Golga1, Alkbh1, Tipin, Dennd5b, Nr1d1, Nhlrc1, Kit, Pank2, Kdf1, Atp6v0a1, Sars1, Mtap, Rad50, Cflar, Med17, Plekhh1,
Pcna, Btg2, Timm10b, Kif20b, Ank, Selenom, B3glct, Ppil4, C2cd2l, Lrrk1, Ralb, Il17re, Kif15, Scx, Nuggc, Erbb3, Kdm4b, Renbp, Cdan1, Rp9, Tmed4, Cnot10, Zfyve21, Rpl7, Ccni,
Urm1, Setd1a, Chrna7, Tgs1, Cacng2, Carm1, Jag1, Pik3c2b, Grik3, Unc13b, Lin7c, Lrch3, Mus81, Zfp697, Ifitm7, Tyw5, Lclat1, Tbl1xr1, Nat8f1, Pld1, Fbxl7, Dtd2, Harbi1, Gm10699, Gtf3c3,
Tex53, Bmf, Fas, Ncbp2as2, Mims1, Cdhr18, Cryl1, Ccser2, Ndn, Galnt10, Adam11, Dym, Ctif, Sharpin, Rtkn, Cyb561a3, Dab1, Add1, Zfp936, Mageb16, Tmem138, Gins2, Tcaf2, Rnf168, Adck1,
Yjefn3, Pyroxd1, Syt9, Zfp60, Hspa14, Ap2m1, H2bc18, Arhgef12, Lamc2, Cyld, Zfp213, Zfp760, Usp24, Bambi, Disp2, Fpgt, Cpox, Haus4, Urb2, Guf1, Tmprss4, Cyp4f13, Commd8, Rbm7, Ercc6l,
Azin2, Thoc6, Mad1l1, Tgfb1i1, Gmnn, Trappc4, Nrip2, Catip, Cdkn1b, Top2a, Pa2g4, Trmt44, Itprip, Slc5a5, Siral2, Gtse1, Zscan22, Supt3, Polr2b, Phf11, Kbtbd3, Dclre1a, Tex19.1, Tle4, Manea,
Ciao2b, Ivns1abp, Mtnd6, Trabd2b, Robo3, Pdgfa, Mtus1, Aars2, Slc25a25, Gm20503, 4933415A04Rik, Tmem201, G2e3, Wasf1, Dcun1d2, Dlgap5, Pcbp3, Slc37a3, Ccdc159, Dennd6a, Alkbh4, Rnf7l, Whamm, Glis2, Gnb4,
Ufsp2, Sh3bp5l, Ipo7, Taf7, Ifrd1, B4galt6, Tmcc3, Ankzf1, Mrpl45, Ube2s, Wdsub1, Ddb2, Caps2, Cant1, Ssbp1, Ca4, Chaf1a, Matn2, Rhoq, Ppp1r11, Arhgap28, Ankfy1, Zfp989, Mtch1, Aph1b,
Ppm1g, Gapdh, Aff4, C2cd2, Slain1, Kctd15, Tmem205, Smyd4, H13, Spag7, Qpctl, Rrp1, Zfp277, Cldn9, Gm28041, Emc3, U2surp, Gm3468, Ice1, Birc5, Psmd10, Fbxo22, Cops6, Klhdc4, Ccdc107,
Cxcl11, Slc35f2, Rgs9, Pacrgl, Xrcc3, Atp5pb, Ypel3, Akr1c19, Gk5, Rnf216, Ccz1, Skap2, B4galnt1, Khdc4, Coq3, Zfp827, Ptrhd1, Mrps24, Agpat2, B3gnt5, Nap1l1, Btbd19, Zfp961, H2ac4, Gpc6,
Hsd3b6, Rab11b, Pbxip1, Adamts7, Etv1, Stt3b, Akap13, Cenpi, Gna12, Ifnar2, Polh, Ifnlr1, Gm27029, Tsc22d2, Ctnna1, Elmo1, Rbbp5, Lhx5, Nek7, Bzw1, Rplp2, Rgs19, Pheta1, Epb41, Klhl12,
Ube2h, Wdr25, Dpp7, Spata7, Fbxo31, Qng1, Tnfaip8, S100pbp, Trim47, Ift54, Gorab, Rabgap1, Lyplal1, Cep95, Sil1, Pdk1, Rabl6, Cbx1, Eral1, Mrpl48, Ggnbp2, H2-Ab1, Prorsd1, Nrtn, Nsrp1,
Prpf38b, Gm9776, Acad11, Sema5b, Il12b, Rpp38, Gsc, Ppp1cb, Id2, Ripk2, Zbtb20, Cnrip1, Ranbp1, Brox, Ccn1, Mrps2, Zbtb38, Pramel12, Chmp5, Chchd4, Nuak1, Ccdc138, Cdkl2, Uap1l1, Eme2,
Dnajc22, Ascc1, Uspl1, Ndfip2, Tmem38b, Ormdl3, Nrdc, Slc9a5, Cnbp, Fgf5, BC025920, Tmem126a, Exo1, Serpinf1, Ube2g2, Cklf, Map3k8, Micu1, Elac1, Fzd8, Focad, Trp53bp1, Rnf122, Idh1, Gtf2h4,
Dipk2a, Notum, Lsm14b, Nsun2, Snrnp27, Iscu, Gpr19, Cd82, Plaat5, Ets1, Smtn, Mybbp1a, Rab35, Armc9, Sec14l5, Tbc1d5, Txlnb, Yeats2, Pomgnt1, Rapgef6, Mast1, Mrpl55, Phip, Ttn, Imp4,
Dnajc13, Atad1, Hdhd3, Bora, Lrriq3, Hmgxb4, Fam221b, Tspan9, Get4, Smim5, Cap1, Ttc17, Klc3, Hsd11b1, Noxo1, Oplah, Dand5, Csgalnact2, Deptor, Epha2, Cd109, Hoxb7, Pcdhb13, Tnpo3, Hspa5,
Mterf1a, Zfp385b, Arhgap29, Sf3a1, Vwc2l, Rad52, Rbm11, Tlk1, Polr2h, Cux1, Cyp27a1, Nckap1, Bcas1, Gmds, Large2, Cc2d1a, Tbkbp1, Opn3, Brix1, Zfp597, 2610021A01Rik, Mib2, Satb2, Topors, Stoml1,
Hps3, Crhr1, Ep400, Cntnap2, Nhlrc2, Med18, Med13, Mark2, Grcc10, Zfp54, Lamp1, Mrfap1, Gpr3, Nudt19, Saxo6, Gm28557, Pign, Ppp2r3d, Hcar1, Fbxo24, Odad4, Wnt11, Zfp428, Mis18bp1, Ice2,
Akt2, Ddc, Col18a1, Tc2n, Dlc1, Spata1, Dhx34, Rusc1, Trp53inp2, Ddx23, Rrp36, Kcnip2, Borcs7, Nanog, Mamstr, Nat10, Strip1, Rab8b, Pigw, Pelo, Ap1ar, Itpkc, Plk1, Llph, C2,
Yars1, Mesd, Inpp5e, Rnf170, Aarsd1, Sertad1, Prkci, Adnp, Hspa1a, Lgmn, Ddx54, Polr1b, Prdx1, Pja2, Pygl, Vgll4, Gm21983, Hook2, Fbll1, Cabin1, Etfb, Mapre2, Nap1l4, Slc38a4, C130050O18Rik,
Rcc1, H2bc4, Tmem43, Tor1b, Cct5, Lars2, Dbi, Preb, Afap1l2, Krcc1, Midn, Sys1, Plag1, Npm3, Snx3, Smurf1, Suz12, Ncoa2, Zc3h3, Trappc11, Lrig1, Dusp6, Limch1, Casc3, Coq2,
Sap30, Rgs2, Ppp6r1, Mtmr4, Snip1, Pmvk, Tsr3, Amotl1, Trappc3, Iqck, Kif13b, Mrps33, Pitpnm1, Lrrc28, Fbxw7, Nadsyn1, Def8, 4930519G04Rik, Tm2d2, Mcm3, Slc60a2c, Tcof1, Nelfb, Gstm7, Pde12,
Zfp696, Arih1, Lmf2, Tmem198, Rragc, Scgb1c1, Fbxo48, Gng7, Zswim7, Ubb, Sh3tc2, Dip2a, Tmem222, Prr14l, Ahnak, Spats2, Hmgxb3, Usp36, Rtn4, Rbsn, Sarnp, Ubqln4, Scrib, Sec23a, Ankrd13a,
Rufy4, Esr1, Cfap97, Ppp2r1b, Septin2, Rps6kb2, Kti12, Eif4g1, Timm44, Rab3c, Cstf2t, Bnip1, Manba, Zfp414, Kctd1, Pknox2, Cenpb, Herc6, Gpr85, Ak8, Zscan20, Cxxc1, Katna1, Ttbk2, Bcl7c,
Pold1, Septin7, Naaa, Cr1l, Cryzl2, Shroom1, Nadk, Rest, Tspan17, Cdc42, Zfp750, Knop1, Wdr35, Cavin3, Pfn1, Pik3ip1, Asah1, Eed, Cnmd, Tm2d3, Klf16, Slc25a1, Ubap2, Nt5dc3, Acbd6,
Slc35a1, Creb1, Tmem101, Hs3st2, Phlpp1, Jak2, Dctn6, Sh2b1, Slc35g1, Surf4, Mbd3, Stat5b, Slc38a6, Polr3a, Atp23, Nol11, Ddx18, Hes1, Tomm34, Orc5, Cit, Ppp4r3b, Cfap410, Srrt, Mcrs1,
Rad21, Gin1, Polr1c, Rdh13, Ranbp6, Oxa1l, Krt7, Actr1a, Cep104, Gamt, Tsku, Arglu1, Appbp2, Ccdc88c, Tfam, Inpp5d, Epg5, Dcun1d4, Ephb1, Pop5, Zfp1005, Tlr6, Stx11, Eif4e3, Gtf3c1,
Nup214, Sltm, Cdkn1a, Snrpa, Srsf7, St6galnac6, Myo18a, Elp6, Dot1l, C1qtnf3, Gtf2a1, Arhgap1, Pcgf6, Frmd4a, Dhx57, Mrpl21, Plod3, Trpm7, Cntrob, Mfap3l, Cdc34, Flnb, Elavl3, Pole4, Asb8,
Hoxc10, Clta, Cited1, Ulk4, Tpst2, Rassf5, Cfap57, Bckdk, Mrpl20, Zfp397, Hsdl2, Fosl2, Rmnd5b, Mtmr14, Ino80c, Gcdh, Faap20, Tubgcp6, Slc10a3, Ak3, Sting1, Dnajc7, Gzf1, Prps1l3, Gtf2e2,
Wrnip1, Dynlrb1, Gm5468, Cmah, Fxyd2, Pkn3, Ndrg3, Plekhf2, Ppie, Aurkaip1, Eda2r, Mfsd6, Ncdn, Ube2a, Lgr5, Shmt1, Mrps5, Ranbp2, Hsd17b14, Pitx2, Cep290, Dnajc21, Bloc1s5, Stxbp1, Sco2,
Kars1, Aup1, Blm, Vps4a, Cnpy2, Zfp35, Srarp, Mtch2, Zfp953, Elapor2, Dnm2, Sult6b1, Lig1, Pagr1b, Ndel1, Ubqln1, L3hypdh, Qki, Dstn, Ap5m1, Ncbp3, Rsbn1l, Pdp1, Tmem14a, Atp6v1f,
Lsr, Cln8, Sh3tc1, Cog6, Adgra3, Pim3, Tkfc, Nrxn1, Rpl18a, Heatr5b, Myadm, Nolc1, Enoph1, Prrt1b, Zfp85, Coro2b, Hmces, Rccd1, Ccng2, Tmem223, Tmem186, Tubb3, Mien1, Galp, Napa,
Rtf2, Psmd8, Pmm2, Adgra2, Rpl14, Pard6a, Gm14393, Lcp1, Asf1a, Fkbp9, Arhgap19, Gtpbp6, Morc3, Hif3a, Dcaf1, Trib3, Slc23a1, Zdhhc20, Zzz3, Cyb5a, Larp1, Tmem115, Dync2i1, Zfp687, Tnfsf9,
Tmem79, Lrrtm3, Mnmip1, Dpp9, Stap2, Tex14, Ccnt2, Creg1, Zswim3, Hspa2, Tmem69, Ireb2, Timm21, Uqcr11, Rpa1, Adss2, Mga, Lzts2, Apeh, Cox16, Rgl1, Ndufaf7, Coq9, Nanp, Hnrnpc,
Inf2, Ubxn2a, Dnaaf5, Usp15, Rprd2, Glrx2, Inpp5a, Cib1, Esd, Smc6, Tmem198b, Cdnf, Gm14326, Ganab, Psmc3ip, Nosip, 2310061I04Rik, Rps6, Trim59, Zfp729a, Cope, Zfp932, Pcyt1a, Rabep1, Mbd2,
Cimip5, Ift52, Lysmd1, Gli2, Bdnf, Fbxo46, Maip1, Kyat3, Gprasp2, Usp42, Exd1, Ppm1f, Zdhhc13, Lekr1, Aggf1, Cdk5r2, Dnajc11, Pwwp2a, Ints4, H2ax, Esam, Lbh, Tbc1d9b, Man2c1, Mmab,
Mocs2, Rspry1, Mettl4, Smurf2, Cbarp, Emsy, Pus7, Zfp607b, Cmc2, Cyria, Cep97, Acvr2b, Mindy1, Ercc5, Kdm4a, Dcst1, Cntnap5b, Cmpk1, Zfp710, Wrap73, Atoh7, Mettl17, Rara, Poldip2, Sbno1,
Trak2, Slc7a6, Cmtm7, Insig1, Cfap184, Ctdsp1, Nol10, Slc25a30, Nucb1, Lpin3, Nfkbia, Aldh16a1, Srgap1, Erbb2, Heatr1, Map3k6, Eml5, Spry1, Cnih4, Calb1, Smim10l1, Mrps9, Akirin1, Cox7c, Uap1,
Uros, Nsd1, Grk6, Gcc2, Txndc5, Fndc3b, Zbed4, Ebf2, Tfap4, Pgk1, Psenen, Cnp, Dctpp1, Plpp1, Gnat1, Pcid2, Dtl, Atl1, Naf1, Bcs1l, Hrh3, Babam1, Cep89, Ndufb8, Cops8,
Tceanc2, Noc2l, Psmg3, Eid2b, Tmem184a, Tbrg1, Lig3, Mccc1, Eef1a1, Arpc4, Zfp28, Orai1, Mrps14, Tent5a, Skil, Glra1, Scyl1, Rbm12, Tmprss5, Tmem160, Tmem41a, Nfe2l2, Tomm5, Rtel1, Csnk1g2,
Plgrkt, Cdk5, Ebna1bp2, Use1, Brf1, Map4k5, Cep120, Hsbp1, Zfp976, Nr0b1, Sepsecs, Braf, Sh3glb2, Scpep1, Capza1, Tmem19, Akr1b8, Klhl5, Adcyap1, Rab37, Nphp3, Slc25a19, Amer1, Nup153, Rasal2,
Tigar, Phax, Tmem120b, Mier1, Slc25a11, Pofut2, Cyp4f39, Dgcr6, Slc35h1, Neil1, Rundc3a, Ppp1ca, Ncoa5, Tsacc, Trappc1, Txndc11, Nr5a2, Lrrc14, Tarbp2, Spred2, Pals1, Rce1, Sec22c, Copz1, Ccne1,
Ppm1a, Fam219a, Ccdc9, Cped1, Prkab1, Psip1, Dnajc18, Trir, Rpusd1, Fam169b, Elovl1, Fer1l4, Vangl2, Cntln, Pdss2, Ttc24, Slc6a20a, Mrpl1, Spef1, Fitm2, Rock1, Nucleolin, Plk2, Nop2, Psmg4,
Lrrc63, Hsdl1, Zfr, Mkrn2, Arcn1, Tfap2c, Actl6a, Ttc1, Dhx8, Immp1l, Ddit4, Abat, Polr3gl, Abtb1, Ly6g6c, Rpl26, Glyr1, Hsf4, Uckl1, Mbtd1, Gdpd1, Osbpl3, Rad23b, Yars2, Fermt2,
Ubl3, Brwd1, Asic3, Csnk1a1, Nlrc3, S100a6, Drc10, Trmt13, Celf1, Dip2c, Zfp692, Azgp1, Tmem64, H2ac21, Serpinb6a, Psma1, Tmem192, Araf, Pnrc2, Afap1, Prkaca, Carnmt1, H3-3a, Zfp933, Unc50,
Acad8, 3110001I22Rik, Smpd4, Ppih, Slc35a5, Aifm1, Rpusd4, Tbc1d31, Snap23, Zfp467, Supt5, Qtrt1, Peli1, Septin8, Ablim2, Fbxl19, Slc16a9, Slc20a1, Lrrc34, Brdt, Smad6, Arfgap3, Ranbp17, Proser1, Stmn1,
Ccdc32, Tnfaip1, Mphosph10, Cwf19l2, Eif3j1, Rpl23a, Mettl23, Gm7008, Tbc1d9, Tab1, Samd4, Ric3, Gm11175, Klf11, Prr14, Vasp, Zfp974, Pnldc1, Spop, Abhd17a, Senp3, Cpne9, 4933427D14Rik, Rras, Sowahc,
Abca14, Clcn4, Marcks, Elmod2, Wnt8a, Rabggtb, Six1, Liat1, Eif4e2, Zfp384, Zfp518a, Stx12, Dtnb, Mapkapk2, Hoxa1, Alkbh5, Slc8b1, Pot1b, Arf4, Crygn, Pitpnc1, Pgam1, Rplp0, Fam90a1b, Sh3bp1,
Tgfbrap1, Cd2ap, Ddx55, Tnfrsf21, Rusc2, Meis3, Lims1, Gtpbp8, Ap2s1, Serpinb1a, Yap1, Plekhd1, Aqp11, Ate1, Srd5a3, Aspscr1, Spink10, Alg2, Ldlr, Ttc39a, Taco1, Dusp18, Hgfac, Trp53, Meis2,
Ccdc34, Gm10778, Zc3h11a, Agap3, Mcfd2, Dohh, Alyref, Lonrf1, Gnpda1, Pou2f2, Phldb1, Suv39h2, Nell1, Stxbp4, Amacr, Osbpl2, Uggt1, Selenot, Peak1, Cox20, Pcmtd1, Kif7, Ddrgk1, Stag1, Fam50a,
Nup54, Ostm1, Slc5a6, Mcc, Hsp90b1, Jmjd6, Tmem184b, Ubald2, Cenps, Vkorc1l1, Zfp212, Pcdhb3, Siah1a, Zc3hav1, Calu, Vmac, Agfg1, Mreg, Fibp, Plaa, Pus3, Tmem221, Wasf2, Galnt2, Utp20,
Slirp, Gtf3c6, Dnai2, Zgrf1, Armc8, Zfp788, Tec, Ggct, Canx, Ccdc157, Cited4, Sec61g, Bbc3, Pop4, Gnas, Exog, Zfp985, Tbc1d13, Plec, Gss, Dcaf8, Afg3l1, Gata3, Hnrnpu, Pex1,
Slc35f1, Tamm41, Nfkbil1, Rnf41, Kcnk13, Taf1c, Fcmr, Nherf4, Zfp663, Pclo, Sgsm3, Trim36, Acy1, Ddx42, Echdc2, Cpsf6, Dcxr, Suox, Arap2, Thyn1, Erp44, Nkapd1, Elof1, Cybc1, Mark1,
Fam174a, Aprt, Ppp4r2, Adap1, Mex3b, Gm20695, Tob2, Gstm5, Tmem130, Sirt1, Pla2g15, Lsm6, Tut1, Frmd6, Sapcd2, Zfp57, Eif2a, Zc3h10, Cfap53, Btf3, Pkn2, Vma22, Chn2, Atf7ip, Dguok,
Gtf2a2, Disp1, Slco2a1, Pgbd5, Depp1, Wsb2, Abhd16a, Pknox1, Nrxn3, Sgms1, Rab5c, Rbbp8nl, Dync1li1, Telo2, Mtg2, 2310022A10Rik, Coro1a, Gnptab, Zfp37, Ssu72, Sptssa, Pemt, Pogz, Ppp3cc, LTO1,
Sec14l1, Tbcd, Thoc2l, Nprl3, Apc, Necap2, Hes6, Eid2, 4930519P11Rik, Prpf39, Dnajc19, Krt19, Cog3, Cdk4, Idnk, Bcl7b, Glul, Timm9, Afg1l, Hmgb1, Klhl34, Rnaseh2c, Gm28778, Pde5a, Dhfr,
Myo19, Ints11, Arl5b, Kif9, S100a11, Nptn, Scin, Nkx6-2, Tmod3, Elp1, Gm27021, Slc44a2, Unc5b, Zfp599, Pabir1, Matcap1, Pi4k2b, Fam227b, Chi3l1, Mrps28, Mtss1, Efna4, Nrf1, Acat2, Pnisr,
Vrk3, Tnfrsf9, Trnau1ap, Shisa5, Klhl21, Ybx1, Mier2, Tsen15, Angpt2, Anks6, Prnp, Ppp2r3a, Casp3, Ascc2, Gale, Tmem267, Slc4a11, Uqcrfs1, Gm14403, Abhd2, Ipmk, Poglut2, Hspa8, Vstm5, Bicd2,
Rrp9, Hormad2, Slc5a3, Dnajc30, Cyb5r1, Sfi1, Snx19, Fv1, Copb2, Zfp868, Pds5b, Pank3, Ppp1r10, Rnf40, Cfap52, Cybb, Egr1, Cct6b, Fnbp4, Stim2, Oacyl, Traf6, Ggn, Ache, Hdac1,
Desi2, Pik3ca, Cse1l, Psmc4, Crlf2, Cbx6, Uhmk1, Mef2c, Trap1a, Ybx2, Timcc, Aadat, Fam193a, Smim7, Ap3d1, Sertad3, Rps27a, Ppp1r9b, Pigv, Zfp763, Nsg2, Tle1, Sumf1, Anapc4, Atp10d,
Grin3a, Tnfaip3, Sypl1, Ruvbl2, Zbtb9, App, Utp14b, Xpo4, Dpy19l1, Agps, Dpysl3, Otud7b, Srsf1, Galns, Pnkp, Abcf1, Rsrp1, Ppp1r12b, R3hdm4, Nom1, Tex50, Tprn, Spc25, Cep135, Ftsj3,
Capn7, Rasa2, Strap, Usf1, Gda, Hus1, Usp45, Eva1a, Srsf10, Egln2, Zmynd19, Capns1, Anxa7, Eya1, Carf, Zkscan3, Zfp113, Adgrg5, Egln1, Katnal2, Adamtsl1, Gsx1, Wdr47, Brca2, Ddit3,
Smagp, Rnase1, Hmmr, Zfp507, Klf7, Faim, Rfc2, Parp11, Mgat1, Zfp105, Med16, Nme7, Lca5, Ptpn6, Hmg20b, Zfp865, Pex12, Dnajc9, Znhit2, Scyl3, Man1c1, Slc39a6, Cntd1, Tjp1, Irf9,
Nr1h3, Hdac4, Fbxo44, Krtap4-2, Gm9, Smad3, Emc9, Dppa1, Zfp39, Lca5l, Unc79, Cbln3, Zfp809, Nme2, Mettl21a, Repin1, Hjurp, Vps18, Ccnl2, Tapt1, Paqr3, Dennd2a, Znhit1, Zdhhc9, Tpk1,
Tbc1d10a, Lrrc57, Elf3, Fbxo10, Cc2d1b, Trmt10a, Kctd20, Hs1bp3, Csde1, Pdia4, Lin54, Mmut, Rad9b, Prep, Atp6v1b2, Fam169a, Wdr4, Psap, Dus4l, Ttll3, Ttll11, Wfdc21, Rprd1a, Cripto, Psmd5,
Gars1, Otud4, Mertk, Aftph, Cox6b1, Nup210, Tapbpl, Ift88, Ackr3, Fam168a, Bnip2, Rb1cc1, Psmd2, Hacd3, Creb3, Tmem143, Apbb3, Ltv1, Six5, Tmem270, Nkx6-1, Necap1, Mtpap, Dedd, Mavs,
Pag1, Card19, Rfng, Dnajc4, Etfbkmt, Cideb, Ffar4, Mbd5, Pbx3, Ccdc146, Sun1, Smarca5, Myo9b, Recql5, Rps15a, Sez6, Dctn3, Rasgrf2, Ntmt1, Kdm4c, Atp5po, Styk1, Clip3, Ccdc15, B3gnt7,
Tgfbr1, Aldh7a1, Tpgs2, Irf2bp1, Ccny, Slc13a2, Miip, Galnt1, Sec11a, Pip4k2b, Ttll5, Dctn5, Acad9, Zfhx2, Ptp4a1, Xndc1, Entrep2, Wdr3, Prss52, Lrrc8b, Arel1, Cfap300, Ssc4d, Cenpe, Ccdc66,
Naa38, Dnah17, Tspyl4, Fto, Arpc2, Rell2, Gpha2, Arrdc4, Tdrp, Serbp1, Gm28047, Mcm4, Sash1, Mief2, Rbpj, Zc3h15, Zfp111, Cdca2, Rai1, Phlpp2, Clpx, Prr23a2, 2410002F23Rik, Tmem40, Gjc2,
Srr, Wnt5b, Ifi35, Gabrp, Rheb, Dnajc28, Lsm1, Eef2, Xrcc5, Dusp8, Hcfc1r1, Bnip3, Col5a1, Zfp830, Afdn, Nop16, Zfp941, Atox1, Ankle2, Slc19a1, Pdxdc1, Kcnip3, Tacc1, Acox1, Pcdha9,
Ankrd9, Pgm1, Rhbdd2, Rnd2, Glud1, Nav2, Sdf2, Cenpl, Tmem203, Cpsf3, Amph, Xylb, Syt8, Arrdc2, Eef1akmt4, C1ra, Relch, Atp5mg, Pycr1, Itch, Ap3s1, Mrpl52, Smad4, Prss32, Tada2b,
Trappc8, Rasal1, Vcf1, Cds2, Esrrg, Cd3g, Rbbp4, Gpatch2l, Prom2, Trappc2b, Eef1akmt1, Rnf185, Haspin, Rab32, Tk1, Boll, Uxt, Arl14ep, Nudt17, Emc4, Syt3, Gm20604, Psmd6, Neurod4, Spsb2,
Wdr72, Slc9a4, Usf3, Crtac1, Zfand3, Wdfy2, Smad1, Tmem38a, Rdh11, Atp2c1, Trp53rka, Acox3, Insr, Pak4, Tmx2, Nat9, Mt1, Atp6v1c1, Syt14, Mri1, Klhl35, Igbp1, Slc35e2, Prkra, Acsl3,
Ankrd24, Sgsm2, Ddx51, Arhgap10, Dpy19l3, Rplp1, Tm9sf3, Ppib, Gpam, Tubgcp5, Rbm10, Dyrk1a, Gatad1, Foxd2, Miga2, Zwilch, Xrcc4, Clrn3, Tyw3, Ccdc89, Atf1, Vwa2, Tasor2, Rpl37, Ptprd,
Mars1, Ssmem1, Trnp1, Jkamp, Chchd2, Ltn1, Foxo4, Dennd5a, Rps5, Gch1, Ino80, Stn1, Dtx4, Baiap2l1, Dctn1, Aktip, Cat, Sh3yl1, Tmed9, Cldn8, Pcdha8, Samm50, Supt16, A630001G21Rik, Ccdc88a,
Tcam1, Lnpep, Uhrf1, Psmb7, Mmachc, Ssr1, Traf7, Gprc5a, Ing1, Kctd3, Tasor, Stk35, Stxbp3, Lancl2, Pskh1, Sgf29, Metap1, Nfs1, Psmb9, Trib2, Pigx, Prpsap1, Nod2, Ndufa2, Ddx31,
Tmem151a, Ankrd26, Map3k3, Med20, Mob3c, Ttc3, Lrba, Dpy19l4, Ccdc85b, Tab2, Cnot12, Lrrc2, Usp3, Scara5, Amhr2, Pdhx, Nfkbid, Hoxa7, Ccl27a, Srsf3, Pfdn6, Ccdc177, Dennd4c, Cdkn2aip, Emc2,
Gatd3a, F2r, Litaf, Fblim1, Eefsec, Wdr18, Coro1b, Rps15, Cdadc1, Gmfg, Otub2, Pomp, Inmt, Usp37, Zfp592, Pkn1, Hk2, Gramd1a, Tent4a, H2-T24, Slc26a11, Ltbp4, Bptf, Arsi, Snrpd1,
Mrps18a, Ndfip1, Prdm2, Stradb, Zfp595, Kansl1, Igsf11, Mansc4, Pccb, Trmt9b, Ezh2, Cyp51, Snx16, Tfr2, Pgap3, Zfp972, Tmed2, Atm, Dab2ip, Svip, Pgam5, Trmt1, Yes1, Utp15, Psmd1,
Btrc, Abhd11, Rxylt1, Ckap2, Clcn5, Ippk, Ap2a1, Hsd3b7, Camk2d, Nhlrc3, Tfrc, Zfp87, Kin, Slc38a12, Cep164, Zfp110, Atp5if1, Ezr, Ube3b, Armc1, Bak1, Grb10, Azin1, Mindy3, Nkain4,
Leo1, Tcerg1l, Zfp513, Elk4, H1f3, Hint1, Tdrd5, Fggy, Klhl22, Rph3a, Tmem106a, Pi4ka, Tssk3, Zmynd8, Atp5f1c, Galnt14, Rps6kb1, Slc25a44, Slc38a7, Trim54, Slc35b4, Pafah2, Nbn, Ccdc28a, Arhgef10l,
Taf1d, Notch4, Ppp1r13l, Fry, Edem3, Nnmt, Abca17, Ppp1r8, Hps4, Ddb1, Lrrc9, Bach2, Nisch, Ctnnbip1, G3bp2, Espl1, Lrrc20, Clec12a, Trim46, Zfp771, Ntrk2, Pak1, Morn1, Mrpl13, Hip1r,
Irak3, Fgfr1op2, Zap70, Ccdc162, Bpgm, Alkbh8, P2ry6, Tnnt1, Bola2, Serp1, Ust, Ints6, Myh7b, Lin7b, Arhgef18, Zbtb5, Gdap2, Pmpca, Fzd5, Egf, Atxn7l2, Cfap298, Acsl4, Arid1a, Hoxc5,
Dlg4, Pde4b, Mob3a, Dnajb12, Mex3a, Psma3, Rbm8a, Sfxn5, Mycbp, Slc39a10, Rnase4, Fam91a1, Stk38, Eprs1, Lrrc61, Atad5, Capza2, Dhrs11, Znrf1, Hsf1, Nxpe3, Pacs1, Aqp9, Myo1b, Gopc,
Slc35a3, Epdr1, Scnm1, Tns1, Baiap2, Fmr1, Foxp1, Fam222a, Mvb12a, Gap43, Tor1a, Tma16, Elovl4, Asap2, Lipt1, Nfx1, Blvrb, Zfp799, Hectd3, Mtor, Sptbn1, Zfp521, Astl, Rab11a, Slc19a2,
Inafm2, Dock9, Anapc11, Snrpb, Zc3h6, Ap5s1, Oscar, Eddm13, Xpo1, Mad2l1bp, Ogdh, Fgd1, Gm6658, Shroom3, Rbm17, Lpar3, Pacsin3, Gsdmd, Ptpn4, Atn1, Abcb6, Cdc123, Shank2, Wfdc3, Ndufs7,
Zranb1, Prpf3, Pipox, Hdhd2, Map2k5, Gorasp2, Zfp1008, Cyfip1, Ppa2, Fbxo5, Slc9b1, Adcy9, Gabpa, Jade3, Mrpl24, Dipk1a, Prkrip1, Lrrc24, Plet1, Dtwd2, Pkp4, Nsmf, Gdpgp1, Zfp579, Gse1,
Tiprl, Tmem35b, Rgs12, Atat1, Akap10, Nol4l, Sod1, Slc22a5, Ralbp1, Mapkapk5, Tfip11, Slc30a6, Pcm1, Phyh, Adgrb3, Ppp2r3c, Cbx8, Fzr1, Airim, Eri1, Kcnt2, Ldaf1, Cops7b, Cadm1, Lsm5,
Usb1, Dnajb5, Itga2b, Gclc, Prxl2b, Txnip, Crem, Eif2s2, Clybl, Plekha7, Slc16a10, Egfr, Trim2, Fkbp10, Ints9, Snx18, Cdkn1c, Pkm, Xpo7, Acsf3, Dnah7a, Sclt1, Gm10719, Ntan1, Mxi1,
Cnksr3, Lef1, Iqsec1, Vps33b, Mcm6, Fndc11, Csrp1, Cfap20, S100a13, Clpp, Pcdhb7, Ahi1, Scamp4, Med24, Tcstv6a, Mab21l3, Slc15a4, Mei4, Brd8, E4f1, Prg2, Vps4b, Lpcat4, Tmem82, Tax1bp3,
Nub1, Pdzd9, Psg28, Nde1, Wbp1l, Ccdc30, Dyrk1b, Tmem125, Cyp26a1, Creb5, Acot8, Cercam, Adh5, Ambra1, Mdh2, Cfl1, Rdh12, Gpr155, Carhsp1, Dpp8, Rps28, Nip7, Zfp689, Aph1a, Sarm1,
Srpk2, Slc46a3, Rpl4, Chaf1b, Mrpl2, Ino80b, Tpcn2, Strbp, Mitf, Sel1l, Oser1, Hmox2, Gm29609, Smpd5, Rps17, Adat1, Cox6b2, Itgav, Micos13, Thoc1, Rpgrip1l, Slc24a2, Raly, Amz2, Prkx,
Il6ra, Akap17b, Chn1, Stard10, Ankrd50, Gnl3, Lrrk2, Cemip, Lrrc41, Rhof, Pstk, Dst, Gpsm2, Rsu1, Bfar, Actb, Akt1, Ptcd1, Etv5, Poll, Ankrd10, Cyb5d1, Parp4, Fxr2, Rgp1,
Zfp935, Sectm1b, Sdhb, Rpl15, Ccnj, Gm19426, Nipsnap2, Dysf, Vps51, Gpalpp1, 2810408A11Rik, Trav6-1, Plek2, Trp53bp2, Tmem127, Xpo5, Hoxa9, Grm1, Fubp1, Dnal4, Tstd1, Ccdc120, Osbpl8, Tubd1, Fubp3,
Fam117a, Unc80, Snx7, Lemd3, Dnlz, Itga3, Tmem248, Slc43a2, Casp9, Hes2, Dusp1, Klhl7, Bmpr2, Sec23ip, Kirrel1, Cd151, Bcl7a, Zfp319, Stk10, Nid2, Ankrd54, Cdc42ep4, Dsc2, Mrpl14, Pgls,
Lck, Hmbox1, Morn2, Zfp820, Rnd3, Gucy1a2, Ankrd13b, Zscan29, Sugp2, Prmt2, Hbp1, Fn1, Ebp, Haus1, Snai1, Msh6, Echdc1, Mylip, Ddx10, Mlh3, Krr1, Mcm10, Rnf144a, Wdr7, Cgrrf1,
Gins3, Csf1r, Rhebl1, Snapc2, Nfia, Smc3, Gtf2h1, Asic5, Pcdhgb5, Czib, Nfya, Gtf3c2, Ndufa5, Tsr2, Ryr1, Igf1, Erlec1, Rnaseh2a, Nasp, Arpp19, Eif4ebp1, Rad51c, Akt3, Ppp3ca, Snx8,
Tfpt, Elk1, Prkn, Odr4, Ccdc39, Mrs2, Polr2j, Dnajc2, Ears2, Zfp949, Slc5a11, Ccdc12, Map2k6, Cep63, Zfp764, Tspan14, Shprh, Hycc2, Zfp994, Trim13, Rab10, Rbck1, Prl6a1, Paip1, Maml3,
Plcxd1, Nudt6, Pcnx1, Snx17, Nudt1, Ucp2, Spmap2l, Rnps1, Recql, Pdcd6ip, Zfp518b, Pmpcb, Nfic, Lonp2, Hdx, Llgl1, Ncbp1, Zgpat, Hspa1b, Nkx2-9, Gapvd1, Spryd4, Rala, Hira, Ssb,
Cmtr2, Retreg2, Acot1, Pdcd7, Slc25a38, Yme1l1, Atp4a, Ccdc87, Arfip2, Tanc1, Mpnd, Mtmr9, Cadps, Cmip, Fech, Dusp3, Dlec1, Osbpl1a, Plxnb2, Nktr, Egr2, Oga, Smarcad1, Rpgr, Pla2g2c,
Mafk, Brd1, Yae1d1, Gpr108, Tax1bp1, Osbp2, Slc11a1, Zfp748, Lsm7, Zmiz1, Txn1, Eya3, 4930404H24Rik, Grm2, Klc1, Pdzk1, Virma, Zfp454, Ppm1d, Pcdhga6, Dnase2a, Atp6v1h, 1700056E22Rik, Gne, Ryr2,
Dennd10, Kif22, Nqo2, Stmn2, Wdr75, Snrnp25, Anapc13, Rnf135, Agap1, Grhl3, Map3k4, Cops3, Mobp, Clec16a, Myom2, Hps5, Pgap1, Tmub1, Reep4, Tmem183a, Ift56, Flot1, Polr1d, Togaram1, Lamtor1,
Slc4a2, Gramd2b, Dld, Fdxacb1, Plekhm3, Fam98c, Nudt18, Cic, Slc2a12, Ehmt2, Akap11, Gm5617, Erich1, Gnai2, Trmt10c, Rnpc3, Runx1t1, Celf5, Cttn, Bcl2l2, Tmc8, Ppp2r5e, Cx3cl1, Zfp12, Zc3h8,
Rlf, Nomo1, Chm, Ufd1, Zfp605, AU040320, Dap3, Ubxn11, Tor1aip2, Baalc, Sdc4, Tmem214, Gmppa, Psmc3, Pik3c2a, Phactr1, Adap2, Pi4k2a, Morc4, Gm29427, Rad54l, Zfp866, Mapk8ip3, Fastkd3, Kpnb1,
Dhrs7, Bod1, Gimap9, Klf4, Sdhaf2, Zbtb1, Agbl2, Lpar1, Arhgef7, Usp43, Cdk5rap1, B3galnt1, Hepacam2, Zfp563, Tet2, Gas2l1, Gpn2, Ndufaf3, Gck, Sema4g, Ikzf4, Basp1, Trmt5, Bhlhb9, Stoml2

Transcription factor: Arid3a (AT-rich interaction domain 3A)
